# fibroblast activation

Organism: Homo sapiens
Source: Gene Ontology annotations
Aspect: biological process
Evidence codes: IDA direct assay; IEA electronic annotation; IMP mutant phenotype; ISS sequence or structural similarity

A change in the morphology or behavior of a fibroblast resulting from exposure to an activating factor such as a cellular or soluble ligand.

Genes annotated directly (6):
- IL17A (interleukin 17A): involved in, IDA PMID:21145111
- IL17RA (interleukin 17 receptor A): involved in, IDA PMID:21145111
- MDM2 (MDM2 proto-oncogene): involved in, IEA
- RGCC (regulator of cell cycle): involved in, ISS; IEA
- ULK3 (unc-51 like kinase 3): involved in, IMP PMID:28877478
- ZNF416 (zinc finger protein 416): involved in, IMP PMID:33625469

Further genes annotated to more specific terms (3):
AKAP12, GCLM, IL10RA

Identifier: GO:0072537
Parent terms: is a cell activation
Child terms with annotated genes: hepatic stellate cell activation (3)
